NUTF2
Homo sapiens, miEAA, NPInter mature

microRNAs (25):
hsa-miR-125a-3p hsa-miR-1270 hsa-miR-206 hsa-miR-4261 hsa-miR-515-3p hsa-miR-1321 hsa-miR-765 hsa-miR-7153-5p hsa-miR-146a-3p hsa-miR-151a-3p hsa-miR-4316 hsa-miR-24-2-5p hsa-miR-4271 hsa-miR-3153 hsa-miR-3145-3p hsa-miR-552-3p hsa-miR-1202 hsa-miR-1909-3p hsa-miR-24-1-5p hsa-miR-146b-5p hsa-miR-433-3p hsa-miR-33b-3p hsa-miR-516b-3p hsa-miR-193b-3p hsa-miR-519e-3p
